Organism: Homo sapiens
Source: ChEA3 tissue library, endocrine glands
Content: genes co-expressed with the factor in samples of this tissue

Co-expressed genes (300):
XBP1, IGHV5-51, IGHV1OR15-4, RP11-361C13.1, IGHGP, IGHV3-49, IGKV3-15, IGHV4-34, IGHV3-64, IGHJ2, FAM30C, IGHV3-73, IGLC2, IGLV1-51, IGHV1-18, IGHG2, IGHJ3, AC233755.1, IGHV3-35, IGHV1OR15-1, RP11-294C11.4, IGLV2-14, IGLV2-5, IGHA2, IGLV2-23,
IGHV2-26, IGLV1-40, IGLC1, IGLL5, IGLV2-33, IGLJ2, IGHV3-13, CH17-212P11.4, IGLJ3, IGHV3-66, IGKV7-3, IGLV1-44, IGLV2-8, RP11-812E19.9, IGKV3D-7, CD7, CH17-224D4.2, IGLV10-54, IGLV3-16, IGHV3-7, IGHV1-24, IGHA1, IGKV2-24, IGHV3OR16-8, IGHV3-33,
IGHJ5, CH17-60O17.5, FAM30B, IGHG1, IGHV4-59, IGKV3-7, IGHV3-23, IGKV1-17, RP11-294C11.2, IGHJ4, IGHV1OR15-2, IGHV4-39, IGKV1-9, IGHJ1, IGHV1-67, IGLV3-25, IGKV4-1, IGHV3-74, IGHD, IGLV1-50, IGHV4-4, IGHV4-61, IGLV3-1, IGLV3-19, IGHV3-21,
IGLV1-47, CH17-262H11.1, IGLV3-9, IGKV2-28, IGKV6-21, RP11-294C11.5, IGLV6-57, IGLV5-37, IGHV3-72, IGHV3-71, IGKV1-5, IGKV2D-26, IGKV2D-28, IGHV3OR16-9, IGLV2-18, IGKC, IGKJ5, IGHV2-70, IGHV1-58, IGLV5-45, IGHG3, CXCR3, IGHV3-38, IGHV3-60, IGKV3-20,
IGLV2-28, IGKV1-8, IGKV1D-37, IGLV2-11, IGHV7-56, IGKV1-39, DERL3, IGHV1-69, IGKV2-26, IGKV1-27, IGHV3-63, IGKV1D-16, IGHV3-53, CH17-212P11.8, JCHAIN, IGKV1-12, IGHV1-46, IGHV1-69-2, IGKV1-33, IGLV3-21, IGHV3-19, IGKJ4, IGHV2-5, PDCD1, IGKV3-11,
IGKV2D-29, IGHV1-2, IGHV3-62, IGHV3-48, ADAMDEC1, IGKV2D-30, IGKV1D-8, IGHV1-17, IGLV7-43, IGHV6-1, IGKV3D-11, IGHV5-78, TRAV29DV5, BFSP2, IGKV1D-39, TRBV3-1, CCR5, TRDV1, IGKV1D-35, IGHV3-22, IGHV3OR16-10, IGKV1OR2-6, CH17-224D4.1, IGHV4-55, CD2,
CD8A, IL2RB, HLA-B, IGHV7-40, CXCL9, GZMH, TRGV10, IGHV3-30, TRBV20-1, TRBV4-2, IGLV1-41, TYMP, GZMA, TRGC2, FCRL4, IGHM, IGHV3OR15-7, IGHJ6, CD3E, CCR2, HLA-C, TRBV19, OR2I1, HLA-DPB1, HLA-A,
IGHV3-11, TRGC1, IGKV2D-40, TRBV2, IGKV3D-20, TRAV23DV6, TRAV22, IGHG4, IGLV2-34, IGKV1-16, IGKV2-30, IGLJ1, TRAV8-6, IGKV5-2, RP11-1094M14.8, TRAV3, TRAV1-2, TRAV21, IGKV1-6, AC009286.1, RTP5, IGHV3-54, TRBV9, IGHV3-43, IGKV6D-21,
IGKV2-40, IGHV1-12, IGKV3OR2-268, HLA-E, IGLV9-49, IGKJ3, TRAV8-4, TAP1, IGLV5-48, B2M, HLA-DMA, IGKV3D-15, IGHV1OR15-9, IGLC3, KIR3DL2, TBXT, TRAV41, TRAV38-2DV8, TAPBPL, PIP, SIT1, CPNE5, CPA5, IGKV2D-18, GZMK,
IGHV3-41, TRAC, IGLV4-69, CTSZ, TXNDC11, NKG7, TRGV9, HLA-DMB, UBD, UBASH3A, WFDC2, TRBC2, IGHV4-28, GPR25, RP11-686D22.10, TRBV4-1, MEOX1, TRBV29-1, KLRB1, TRAV12-1, TRBV6-2, TRAV2, RP11-170L3.7, IGLC5, TRBC1,
CXCL11, IRX1, NEB, MYH7, HLA-F, LALBA, IL2RG, IGKV1D-43, CKM, TRAV5, IGHV3-47, IGHV3-52, CD8B, C6orf58, IGKV1D-27, IGHV3-15, CALML5, UGT2B28, IGKJ1, SLAMF8, TRBV18, SERPINA9, CXCL13, MYL11, IGHV3-79,
ATP2A3, IGLC6, HLA-DPA1, TRAV6, RPL7P3, IGHV4-31, IGHV3OR16-12, IGHV3-65, PTPRCAP, IGHV1-14, RP11-812E19.14, LHFPL1, CA3, TTN, CLEC6A, CCL19, IGLV3-6, RP11-350D17.3, IGHV3-42, TEF, HLA-DRA, TRBV30, BPIFB2, IGHJ3P, ENTHD1

Transcription factor: BHLHA15 (basic helix-loop-helix family member a15)
